tRNA metabolic process (GO:0006399)
Caenorhabditis elegans, WormEnrichr library GO Biological Process GeneRIF Predicted zscore

Set type: genes predicted for the term from their co-expression with genes already linked to it

Genes (200):
T23H2.3, fask-1, F45F2.10, hrde-1, tpp-2, cdk-11.1, cpb-3, hpo-40, ythc-2, F23H11.2, B0250.7, duo-1, H05L14.2, bath-19, F25G6.9, bath-34, K05C4.4, zyg-9, met-2, Y32B12B.4, T26A5.2, smg-3, pgl-2, Y53C10A.1, H04D03.2,
pid-4, uba-1, dna-2, C30G12.6, npp-9, F26G1.1, rpoa-2, herd-1, him-1, F52C6.3, F55A12.5, ppw-2, deps-1, F44E7.4, ZK1236.1, fbxa-197, ego-1, M01F1.8, smgl-2, F54D10.4, heri-1, vps-8, puf-8, smc-6, htp-3,
fbxa-198, catp-6, nos-1, R06C7.2, clk-2, glh-2, wrn-1, btf-1, C16C8.21, R119.1, tbcd-1, rad-54.L, dars-2, T14B4.1, pid-5, rod-1, mut-14, C18H2.2, polq-1, vps-51, Y57A10A.7, rmh-1, F55A11.4, rpap-2, slfl-4,
sep-1, dgk-4, ddx-19, fbf-1, mut-7, duo-3, bath-11, drp-1, npp-12, K11H3.8, nmy-2, fzo-1, nfx-1, natc-1, rrf-3, ani-2, apc-1, phka-1, K11H3.4, rtel-1, T05H10.1, ints-4, egl-45, F54E12.2, fbxa-217,
bath-12, nprl-3, pole-1, tat-3, W06A11.4, npp-15, C09D4.4, B0001.2, C27F2.7, wago-1, C28H8.3, hum-2, klp-19, gla-3, ints-2, C32D5.10, lotr-1, gex-3, hrpk-2, hira-1, rev-3, Y54E10A.11, eif-2A, ints-11, bath-7,
R10H10.7, wago-4, bltp-2, fbxa-212, rde-1, mip-1, snpc-1.4, znfx-1, glp-1, toe-1, morc-1, aap-1, F33G12.3, mip-2, vps-16, zim-3, Y57A10A.4, cyk-3, elpc-1, ceh-92, prg-1, bath-14, ZK688.5, npp-6, algn-8,
Y37H2A.7, ddb-1, Y37H2A.18, parg-1, dcaf-1, aars-2, B0511.12, psme-4, F26F2.7, T11G6.5, vps-35, vars-1, C28A5.1, lrg-1, rpc-1, pms-2, C17G10.1, msh-5, pold-1, F01G4.4, nefr-1, C16A11.5, K06B9.4, Y57A10A.1, fbxa-122,
npp-14, bath-21, fbxa-129, M116.5, Y35H6.3, D1044.6, msh-6, K12D12.5, let-716, F09E5.10, gmps-1, C16A11.4, gldr-2, C16A11.3, sart-3, ocrl-1, T16G12.6, mre-11, apc-17, msh-2, xpo-3, atl-1, Y57A10A.2, R05D3.12, K09D9.12
